GO term: negative regulation of hematopoietic stem cell proliferation
Species: Mus musculus
Database: Gene Ontology annotations
Description: Any process that stops, prevents or reduces the frequency, rate or extent of hematopoietic stem cell proliferation.
Identifier: GO:1902034
Synonyms: down regulation of hematopoietic stem cell proliferation; down regulation of hemopoietic stem cell proliferation; down-regulation of hematopoietic stem cell proliferation; down-regulation of hemopoietic stem cell proliferation; downregulation of hematopoietic stem cell proliferation; downregulation of hemopoietic stem cell proliferation
Parent terms: is a regulation of hematopoietic stem cell proliferation; is a negative regulation of hemopoiesis; is a negative regulation of stem cell proliferation
Regulates: negatively regulates hematopoietic stem cell proliferation
Aspect: biological process
Evidence codes: IMP mutant phenotype

Genes annotated directly (2):
- Irgm1 (immunity-related GTPase family M member 1): involved in, IMP PMID:21633090
- Tsc22d1 (TSC22 domain family, member 1): involved in, IMP PMID:19329776
